# thigh

Organism: Homo sapiens
Source: Harmonizome dataset TISSUES Text-mining Tissue Protein Expression Evidence Scores
Set type: tissue
Association: protein-tissue associations from automated text-mining of biomedical literature
Measurement: association by text-mining

1: The proximal segment of the vertebrate hind limb extending from the hip to the knee and supported by a single large bone. 2: The segment of the leg immediately distal to the thigh in a bird or in a quadruped in which the true thigh is obscured. (BRENDA Tissue and Enzyme Source Ontology, BTO_0001376)

Genes (939):
CS, PDE8B, INS, MSLNL, MB, PFKM, MSTN, FBXO32, GNE, DNAH8, HK1, HADH, IGF1, DMD, PYGB, PYGL, PYGM, ASPSCR1, HK2, MYOG, SRCIN1, PIK3C2A, KIN, UCP3, MYH6,
RPS6KB1, MDH1, MDH2, MYOD1, DYSF, SMUG1, AKT1, TSKU, MYBPC1, GAA, RPS6, EIF4EBP1, BMP2K, AK1, CRP, MLX, MYH2, YIPF1, MTOR, LPL, SOD2, TSPAN7, IRS1, PPARGC1A, NOTCH1,
MGAM, BCS1L, SLC16A4, HADHA, INSR, OGDH, HBA2, CAT, SLC16A3, LAX1, ACHE, ANO5, BCHE, ATP2A1, NMT1, DAO, LEP, CD34, TPM1, TES, ALB, ZFPM1, F8, IL6, SHBG,
NOS3, PTH, PPARG, DVL1, GOT2, CST7, EEF2, TBC1D4, CHRDL1, MYF6, RYR1, TFAM, FKRP, PAX7, PKLR, ZC3H12D, CD68, PKM, LMNA, TTN, WT1, HBA1, AMIGO2, RING1, CAPN3,
COX4I1, GPX1, GPX5, GOT1, GPX4, CKM, MCM8, MYF5, ALPP, FSTL3, XG, CA3, SGCA, CAMP, CREB3L2, UCP2, VEGFA, EWSR1, GAPDH, SELENON, PABPN1, HSPA4, ALPL, FOXO1, ALPG,
TNNT2, IGFBP3, ACE, FUS, MVB12B, CASQ1, UBE2K, MYH1, TRIM43, ATIC, TNF, FHL1, WFIKKN2, NF1, BMP2, SLC2A1, ADGRV1, NCAM1, CD4, CASQ2, GPR83, UTRN, GCG, F2, ACACB,
MYL2, LDHA, NRF1, MDM2, MYH7, F9, FGF2, FST, TBC1D1, FOXO3, TSPO, AR, CCDC34, PRSS21, SLC25A4, MYL1, LARS1, SPG7, MRTFB, MTM1, IGLV3-9, NPY, PMP22, MYH13, AMPD1,
PISD, GUSB, FRMD6, MYOT, GGA1, DAG1, VCP, ATP2A2, LATS2, TAC1, AKT2, CD36, SGCB, PIGY, MYRF, MIS18BP1, FNDC5, GPR31, GDF2, EXT1, DUX4L6, PRRC2A, DPT, RTN2, ADO,
CISD1, CREB3L1, SGO1, PPAN, PIK3CB, CTSC, ZFTA, MFN2, ETV3, CRYAB, SLC27A1, PPARA, NRBP2, LIPE, ELOVL6, SPIC, MAP1LC3B, CALCA, HSPD1, NAA60, ACTA1, AP4S1, MUL1, TRIM63, NR4A3,
ACP3, DMRTA1, GLB1, TP53, BGLAP, SOCS3, RABGGTA, ALKBH1, HGS, CD79A, COL6A1, ASRGL1, ALK, DNM2, KNG1, GGA2, VPS37A, CTNNA2, RPP21, ACTG1, BNIP3, TFB2M, THAP1, NALF2, CLEC2A,
GYS1, TTR, KDR, PLIN1, MMP2, RDH13, GSR, CAST, CALD1, COL5A1, SP9, PLN, SGCD, RIT2, CAPN15, TERF2, MIIP, TAF15, PROX2, MPO, PTBP2, CCL2, AMY2A, ITGA2, SLC2A4,
LDHB, ENO2, AP5Z1, ABCC2, MBD3L2, FRG2, SCARB1, SHD, TGM4, G6PD, MON1A, IDH2, NCBP1, EPO, SCARB2, HMOX1, PRKAG3, FGF7, HIF1A, B3GAT1, DNAJC22, RDH11, IL1B, CASP3, PTPN1,
SULT2A1, FBXW2, CARNS1, CHKB, LEPR, TGFB1, BIN2, ACTB, NDUFS4, ADIPOR1, ARL2BP, APOB, HSPA1A, HSPG2, PNPLA6, SERPINA5, ADA, IGLV6-57, AGAP2, SYP, STAT3, PRSS3, IL1RN, CACNA1S, JUN,
RPS6KA1, FUT2, MTX1, LAMA2, ACKR5, DEGS1, NHS, UBE3B, NCOA2, MRPL58, TNC, AP2A2, AP4M1, POMT2, ARIH2, LDHAL6A, GYG1, KCNIP3, RRAD, NT5E, CHRFAM7A, PGM2L1, UCP1, CHM, IGHMBP2,
TPM2, STRADA, SKI, DLL1, AP4B1, SLC2A12, ACKR1, KAT2B, FBXO40, IGFBP4, H6PD, MFN1, MAG, BAG2, LCORL, IRS2, KLK1, MYL6B, DUX4L8, CFL1, LST1, GREM2, DECR1, PNPLA2, PPT1,
LIX1, LYZ, CAND2, ATP2C1, NAA10, CARS1, STK11, CD5, ATP2A3, F3, SST, NR3C1, PLIN5, REN, CAV3, NDUFB6, TBXAS1, HSD11B1, INHBC, CKB, CBY1, SMARCD2, WIZ, MATN1, SERTAD3,
SPAG8, MAVS, HYLS1, COMP, MIR107, DDIT4, VDR, CDK4, UQCRB, FRG2B, TNFRSF1B, SNRNP27, PIRT, PNMA2, NEB, FN1, CACNA1F, SDHA, SERPINA3, CTSL, ACRV1, SRMS, POMT1, ENAH, FAF2,
PRODH, CALM3, CA2, CALM2, CANX, ANKLE1, CALM1, REPS2, TAS1R1, ELF3, COL17A1, NGF, HSPA8, ENO3, CKMT2, TSFM, GLUL, CLCN1, SESN3, ME1, IGLV2-8, SIX1, CDKN1C, IVL, PVALB,
STX8, DNAJB6, IGFBP1, IFT80, CD99, LSS, FGF23, RCAN1, FGD1, MNS1, COX15, DCLRE1C, NUAK2, COL1A1, NOVA2, TCF12, MIR133B, PLIN2, ART5, MKNK1, DDX21, SNRPD1, PTGS2, DNM1L, ACVR2B,
RETN, WTIP, SLC27A4, LARGE1, TOE1, ME3, OGA, S100P, SGCG, CTSD, CLCN4, OR4F29, FGGY, COQ9, SCO2, PI16, DDHD2, TSKS, CD59, PPP3R1, CLIC2, SRF, PDPN, CNBP, ZNF484,
DDHD1, SRPRA, NUTM1, CSN3, SLN, TRIM37, CD163, IDS, MALL, BACE2, VWF, ADIPOR2, FRG1, TPI1, RNASEH2A, NNMT, EEF2K, TUBA1A, GLA, PSMA6, AGPAT2, A1BG, TGFBR3, PGF, CHAT,
CD7, WASHC5, GSAP, EMD, COX6C, CDAN1, LPA, ATP1B2, USP28, PTK2, ST8SIA2, LDHC, JMJD1C, NME3, NME4, SAA1, L1CAM, COX11, TF, SRP72, DDIT4L, RFXANK, OSTN, TSPAN2, SLC16A1,
LY86, INMT, ICAM1, SREBF1, SACS, HEXA, PTBP1, UQCRC1, NOL3, MAEA, RNF112, SNRPA, PARVA, GLS2, GAN, KRT3, FASN, TNRC6A, ANO7L1, RUVBL2, CDC16, SH3BP5, LMO4, LOXL1, RNF11,
FKTN, PSME1, CHAD, SSRP1, RNF25, MAS1, MRPS21, MUSK, CYP4F22, KCNK6, MAPK14, CKMT1A, LDHAL6B, RNF34, SIX3, SP6, COX4I2, SETX, QDPR, LRP12, NOCT, TBPL1, PFKP, ATP11A, ARHGAP15,
PFKL, ARFGEF1, AIRE, CASK, SLC2A11, ACADVL, CHMP2A, RRAGB, TAC4, PDK4, TFB1M, SLC2A5, UBE2V2, NVL, CEBPZ, ZNF675, SIX2, CKMT1B, GPAA1, ATG12, CHUK, AP1M2, PPP1R12A, COL6A2, SLC25A29,
SLC38A2, COLQ, RAB35, AP2M1, NCBP3, SESN1, EFNA2, DMRT2, CTSF, FBXO42, MIR181C, MEF2C, PTPN7, DMRT3, EIF4E, CCN1, SIRT1, ATP5F1A, GLRA2, SPAST, SUPT20H, NAAA, REEP1, APOLD1, ACSM2A,
PTN, DCPS, BSG, RPGRIP1L, GIPC2, SCGB1D1, COL6A3, MBD1, RPL8, NIPA1, CYP2U1, NR1D2, VIT, PERP, GLG1, ADH5, PSMB4, ASCC3, LEO1, ME2, TYRL, PFN2, TRIB1, ABCA4, RPS9,
PPM1B, HOXD10, SCARF1, UBP1, BTG3, KIF5A, SF1, SPTBN2, ERC1, PGM2, PCYT1A, DUSP3, RAD23B, FAIM2, AURKAIP1, EPB41L1, ING3, PLCH2, MYL9, COX5A, DNPH1, BMAL1, NT5C2, SELENOM, CAPN2,
POLL, NKX6-2, PRKCD, ATL1, LCMT2, ANO1, MYL12A, ACOT1, KIF1A, MRC2, GJC2, NFAT5, BCO1, FA2H, TP73, CNTN6, TRIM47, IGLV3-10, MBP, GLO1, POLK, SPX, DTX1, SNRNP40, ACOT7,
CAV2, CHRM4, FKBP4, NPY2R, PER2, APOA4, TFG, CHRNA4, ROBO3, PPCS, RACK1, NRIP1, CAPN1, PSG5, NAA50, A4GALT, PRG4, ILF3, BSCL2, TBXA2R, REXO2, CLEC3B, GTF3A, RBPJ, ADK,
SCRT1, PCNT, NR1D1, SERPINB8, BLOC1S6, WRNIP1, CXXC5, TCEA1, KRTAP1-3, STIM1, KCNJ12, LONP1, TKT, TLK2, KRTAP1-1, AK2, KCNJ13, SPHK1, ARPP21, ENTPD2, MRC1, KCNC4, TPRG1L, FBL, C1orf167,
MYOM2, LSR, BMP8B, ADSS2, VEGFB, ARHGDIA, TTPA, PTCH2, PTS, GIPC1, LITAF, KRT75, MBTPS1, SNAP25, DSPP, RHOQ, SLC17A7, SHF, KCNQ4, GML, TBK1, MYEF2, SNCB, PAH, HSPA9,
TDG, A2M, CHRM1, TUB, SLC17A6, TNFSF13B, HSP90AA1, ACP2, SPSB1, CYCS, MRI1, PER1, NGDN, SQSTM1, HTRA1, IL4I1, EED, SPTB, NDUFA9, LY96, PGK1, COX6A1, CEBPD, SLC13A4, FBLL1,
SRY, ATG4B, STING1, BTNL2, NME2, RHO, HAS1, MT1H, OMD, ZDHHC17, PTPRJ, GDF6, CA10, PARG, OGN, DGAT2, VCAN, SRRM1, PGM5, RHOA, ITGAM, HDAC4, BBS2, BDH1, CNTF,
PGAM2, PGD, FCER1A, EHMT1, CD82, RPS6KA5, STS, HIP1R, PSAP, MEF2A, ERG, TNNT1, DENR, DPM1, WDR1, CXCL3, CHRND, TET2, P4HTM, ATP6V0A2, SLC16A7, MT1F, TRPV1, LDB3, TNS3,
NEDD4, ACADL, COX5B, PPARGC1B, LIG3, PGAM1, NCS1, SESN2, CERS5, BAG1, BPGM, CA6, PITX1, SOCS2, NDUFS7, TYMP, RAMP1, ATF4, AHR, DOK7, ANKRD11, MYH3, DEFB1, ODF1, TPTE,
LCOR, MAF, ZDHHC23, SCG5, DLD, PPP3CA, HPGDS, CRYM, ACAA2, CDC20, CYP4V2, FSHR, ALAS1, APOA1, HOXD8, SIRT3, IGLL5, TALDO1, SLC5A11, ABHD16A, GJA4, GUCY2C, HOXC4, HOXC10, ROCK1P1,
NPR1, HDC, S100A4, PDC, CERS1, AMD1, TIMP4, PDIA6, MAP1S, MSTO1, PPIG, TXNL4B, ATAD3C, GABARAPL1
